QGP1_PANCREAS
Homo sapiens, Harmonizome dataset CCLE Cell Line Proteomics

Pancreatic Neuroendocrine Tumor cell line (Cancer Cell Line Encyclopedia)

Link: https://depmap.org/portal/cell_line/QGP1_PANCREAS
Set type: cell line
Association: gene-cell line associations by differential expression of genes across cell lines
Measurement: protein expression by mass spectrometry

Genes (342):
PPP1R18, GPAT4, STXBP5, STK4, CCDC106, TP63, YIF1B, OTULINL, ARHGEF10, MPP3, VEZT, ANKK1, SPTAN1, KIF2C, SLC6A8, RPAP2, IGFBP5, CMPK2, SAP30L, PHAX, UPF3B, PATJ, DNAJB4, PHF8, MOB3A,
TNFAIP2, HLA-DRB1, TSEN2, CASP5, KYAT1, TMEM63B, PSMC4, CHD1L, ATG5, TOP3B, POLR3G, EPB41, RAB39B, GBP2, CENPT, NCAPD3, PSMG4, NOSTRIN, RAB3GAP2, HAUS4, TTI1, PDK3, TCL1A, CNN2, LDHA,
MAST2, NHEJ1, DYNC1I2, YAP1, TRANK1, NEXN, SEMA4D, SETX, NFIB, HAUS5, TTC5, ZFAND5, PCMTD1, RBMXL1, SDHC, LSM14A, HSPA14, KAT8, ANKRD28, HDAC5, OSBPL1A, NUP205, GPN1, B3GNT2, RAD23A,
ETFB, CDK5RAP3, PPP1R21, FN1, RNF17, MND1, RPA2, GORASP2, ADPRH, LARP1B, EEPD1, ITGA5, GCC2, PEX6, AHDC1, PPCDC, CD58, PLP1, FXR2, C19orf33, HGH1, GPR180, RPP40, POLDIP2, SPAST,
FABP4, ZNF827, PLEKHA4, SETD7, CRIM1, PSMD2, A2M, TMEM65, SRC, SYS1, PPAN, RPUSD2, CBLL1, SBF2, WASHC2C, EEF1G, EFCAB14, PTPRK, ALAD, NOTCH1, CMSS1, SDR39U1, VMA22, ITGA4, ARF6,
PLD2, DHRS1, CD59, CBX2, MB21D2, STOML2, TUBGCP2, LYN, LRWD1, PFDN1, TRPV2, CDC42SE1, RBM27, MKRN2, SREBF1, ROMO1, GNB1L, FNIP1, MTFMT, UROS, MAP3K20, PRDM15, ECT2, RBM47, MOGS,
LIG3, PRDX3, MMUT, ATIC, RECQL4, PIBF1, RCC1L, TYMP, MED7, YTHDF1, DDX19B, CAPG, LRRC8A, ZNF552, TXLNG, ABCB8, IGF2R, PSMD7, FGFRL1, R3HDM1, PCGF6, IARS1, NTMT1, TMX2, AMMECR1,
SRSF4, PPA2, ERCC8, AFG3L2, TPRG1L, COQ10B, ARFGEF1, UBN1, KRT5, PYGL, SPEN, PRKAA1, UBE2A, MARCHF6, SEC23A, PRRC2A, CUL4A, MINDY1, CHD4, PLEKHA5, TXNDC12, MACO1, PPP1R11, FARS2, KMT5A,
TMEM259, TOR3A, KIF21B, RFX2, RCSD1, EPB41L4B, TECPR2, HTT, ATG13, PDCD6, UBQLN4, TOP3A, PATL1, ACAP2, HMGB3, WDR7, PRPF31, FH, HEBP2, FMNL1, MTG1, SLC25A19, COPS2, ZKSCAN4, DNAJC9,
MAP4, HLA-C, FKBP8, DSP, COXFA4L3, ACSF2, DNAJC15, LOXL2, LYRM7, FBXO3, MRPS11, CCDC82, SYMPK, SDHA, KDM4B, INPPL1, ZC3H15, PPFIBP1, EIF2S3, MAP3K11, MAP7D1, PYCARD, TOPBP1, MAPKAPK2, OTUD4,
ZNF771, ARID3A, GRK2, HUWE1, SPC24, STK10, EIF3K, TRMU, TMEM14C, AKR1B1, EPB41L2, RAD21, ACTN1, NAPG, TSPAN9, FRRS1, ITPK1, SPCS1, EXOC8, IP6K1, CDK5RAP2, GTF3C2, ILF3, XPO1, ITGA3,
DLG1, URB2, AHSA1, LASP1, PRNP, TBC1D22A, PIN1, SMDT1, DCTN1, CTDSPL, NEK1, PUM1, QRICH1, SP6, PTPN12, CEP250, ZEB1, XYLB, HMMR, VAMP3, VTI1B, CCDC134, RPL7A, BUD23, TMEM185B,
RPL30, GTF2IRD1, HSP90AB1, SEPTIN7, LRRC8E, PKD2, RPL29, MMAA, GARRE1, PRDX1, AP1S3, HNRNPAB, MED1, RPL32, GMIP, CAMKMT, ZNF24, TSEN34, ZNHIT1, CDH11, UCHL5, LEMD3, LDLR, ARHGAP25, CDK3,
KDELR3, KIFC3, HNRNPR, SPARC, CDKN2A, H2AC18, VPS36, KATNA1, FNBP1, CFAP36, PSMD1, MBTD1, MTCH2, DLD, MTOR, STUB1, RGS10
